PPP1R2B (Homo sapiens): relations recorded in curated interaction databases

PPP1R2B interacts with AAK1 (BioGRID) [PMID 36736316]; BMP2K (BioGRID) [PMID 36736316]; GSK3A (BioGRID) [PMID 36736316]; GSK3B (BioGRID) [PMID 36736316]; H2BW1 (IntAct/BioGRID) [PMID 32296183]; MAPT (IntAct) [PMID 35063084]; NAA40 (BioGRID) [PMID 33916271]; PPP1CA (IntAct/BioGRID) [PMID 25416956]; PPP1CB (IntAct/BioGRID) [PMID 25416956, 32296183]; PPP1CC (IntAct/BioGRID) [PMID 21516116, 32296183]; PRNP (BioGRID) [PMID 29791485]; TRIM67 (BioGRID) [PMID 36215168]; VIRMA (BioGRID) [PMID 29507755].